Organism: Rattus norvegicus
Source: Gene Ontology annotations
Aspect: biological process
Evidence codes: IBA biological aspect of ancestor; IEA electronic annotation; IMP mutant phenotype; ISO sequence orthology; ISS sequence or structural similarity

Genes annotated directly (5):
- Cbs (cystathionine beta synthase): involved in, IEA; ISO
- Dctpp1 (dCTP pyrophosphatase 1): involved in, ISS; IBA; ISO
- Ercc6 (ERCC excision repair 6, chromatin remodeling factor): involved in, IMP PMID:31644904
- Nudt1 (nudix hydrolase 1): involved in, IEA; ISS; IBA; ISO
- Nudt15 (nudix hydrolase 15): involved in, ISO

Shown not to apply (1):
- Nudt15 : involved in, ISO

GO term: DNA protection
Any process in which DNA is protected from damage by, for example, oxidative stress.
Identifier: GO:0042262
Parent terms: is a DNA metabolic process; is a cellular response to stress
